VENTX (VENT homeobox)
Homo sapiens, ChEA3 tissue library, breast

Content: genes co-expressed with the factor in samples of this tissue

Co-expressed genes (300):
AP3B2, ICA1L, E2F3P2, NUGGC, EFCAB12, NOX5, AC005086.3, NPAP1P3, SAMD13, CATSPER2, DNM1P47, UGT2A1, SLC6A20, SFXN5, ADGRE4P, TTLL9, PPP5D1P, GALR1, ZNF485, MRPL42, TEX35, RP11-169L17.3, SLC28A2, SLC2A14, GOLGA6L22,
SERTAD4BP, CCT6B, CTB-159G17.4, GYG2P1, SLC26A8, RP11-308D16.2, PLEKHJ1, VPS50, ZNF670-ZNF695, C1QTNF9, S1PR3, HMG20A, HHLA2, RP11-74M13.4, WDR31, CYP11A1, XXBAC-BPG111L9.8, ITGB3BP, SLC44A3-AS1, TSPY3, SLC7A14, LYRM7, FBXO9, CFAP92, ZSCAN5A,
AC008072.1, NPAP1, KIR3DX1, RP11-484L7.2, MCF2L2, CYB5R5, GNRHR2, ANXA13, PATE4, KLRD1, ZNF226, DPY19L2P2, OLA1P3, RP5-1000K24.2, RP11-111M22.2, ADCY9, TOGARAM2, COL28A1, ZKSCAN3, CAPS2, C4orf36, HERC2P4, MORN3, LINC02898, SFTPB,
IZUMO1, SULT1C2, CICP18, VN1R2, ZSWIM1, PGPEP1, SMIM31, FAM135B, AL023806.1, EYS, IGFL4, OR2B3, SLC4A5, DNAH9, CT476828.21, CT476828.5, C4BPB, PCDHA4, DYNAP, GADL1, PTPN22, CA5A, CACNB4, AC068279.3, RP11-10O17.1,
GSG1, ALG11, SCRN3, OR7E94P, TPRXL, RP11-455G16.1, DNAL1, RP11-460E7.8, INO80C, TMC2, ACBD7, SLC14A2, CTD-2311M21.2, AF111168.1, CRELD2, SPCS1, EIF1AD, TPH2, TMEM120B, CFAP69, GTF2IP7, CDC27P3, POU6F2, TTC34, TMEM130,
AC007326.1, SCN3B, GOLGA8R, RP1-274L7.4, FAM153B, KIAA2012, CDKL5, SIGLEC8, SLC6A5, LRRTM4, MED9, STK33, TCF23, ATP10B, ACOT11, ZNF774, ZNF554, GPR137C, CASP10, FYB2, ELOA3P, KCNV1, EFCAB3, GOLGA8J, NMNAT1,
ZNF225, CYB5R4, CDH8, ZNF850, ZNF674, CCDC122, SAG, CECR7, AGBL4, CCDC30, CCDC125, MYOM3, AKAP6, SLFN12L, ASPA, NUDT3, DNAAF4, XKR9, SPINK9, CTCFL, HECW1, AL023875.1, PRND, SLC27A5, REXO1L1P,
MYLK3, ZNF891, GLIPR1L2, CSHL1, AKR1B15, POLR1HASP, HTN1, ASB3, HERC2P8, ACSM2A, HERC2P5, KSR2, TCF21, MALL, PRORY, RP11-444E17.6, FGF13, LILRA2, ONECUT3, ABCC9, SULT1C5P, ORC4, EFCAB11, CFAP221, EPB41L4A,
ATP5PD, CHRNA7, ZNF345, PKD1L2, ERVW-1, CDH7, TRMT9B, AC009060.1, DDX25, EPPIN, ADGRF5P1, AC008132.13, GOLGA8K, RNF125, OTOA, ZNF445, WTIP, CRYBB2P1, ZNF549, UNC80, NUDT9, TCTN1, RASEF, ABHD12B, BUB1P1,
LCTL, BSND, ZNF506, ROCK1P1, C5AR2, ABCG4, RILPL2, KCNE1, TMEM231, ODAPH, MTRFR, TMEM236, AL136097.1, AL590235.1, RP11-307A17.2, HHLA1, HYKK, FAM106A, AC156455.2, ZFR2, AP005901.1, COL20A1, LRMDA, AC009299.4, C12orf60,
RAD9B, EPS15P1, CHST6, CORIN, NOS1, C2orf81, SLC38A6, ASB18, NANOG, AP4S1, AGBL1, NPHP1, RP11-586D19.1, TVP23C, RPS6KA5, LPAL2, ADAM3A, ADCY2, AC017081.1, AC017081.3, CSPG4P12, TTPAL, OR1I1, NIP7P1, ZNF471,
PAAF1, ACSM2B, GRAMD4P3, AC073333.1, FAM169BP, PNLIPRP1, RAG2, ZNF383, PXYLP1, MPLKIP, C20orf173, SLC24A4, IDO2, C13orf42, CYP3A5, RP11-722G7.1, PIGP, ZNF716, ZNF200, TCAF2, CMSS1, BCO2, WDPCP, DRAXIN, CTD-3088G3.8
